GO Molecular Function 2018
Organism: Danio rerio
Source: FishEnrichr
Each entry lists genes annotated to a Gene Ontology molecular function.

msh6, blm, wrn, rad51, dmc1, msh2 (four-way junction DNA binding (GO:0000400))
slc25a10b, slc25a14, slc25a15b, slc25a15a, si:ch1073-100f3 (antiporter activity (GO:0015297))
slc7a2, tmem44, slc7a1a, slc7a3a, slc66a1, slc7a3b, slc7a1b, zgc:175280 (arginine transmembrane transporter activity (GO:0015181))
cnga4, cnga1a, cngb3.1, cnga1b, cngb1a, cnga3a, cnga2a, LOC103911065 (intracellular cAMP activated cation channel activity (GO:0005222))
psmc2, psmc3, psmc4, psmc5, psmc6, psmc1a, psmc1b (proteasome-activating ATPase activity (GO:0036402))
ntrk3b, ntrk2a, ntrk3a, ngfrb, ntrk2b, ntrk1, ngfra (neurotrophin binding (GO:0043121))
pfkfb1, pfkfb2a, pfkfb4b, pfkfb4a, si:dkey-96f10, pfkfb2b, pfkfb3 (6-phosphofructo-2-kinase activity (GO:0003873))
pdgfba, pdgfbb, pdgfaa, pdgfab, pdgfc, pdgfd (platelet-derived growth factor receptor binding (GO:0005161))
kcnj8, LOC103909814, kcnj1b, kcnj11l, kcnj1a (ATP-activated inward rectifier potassium channel activity (GO:0015272))
pnp5a, pnp4b, pnp4a, pnp5b, mtap, pnp6 (purine-nucleoside phosphorylase activity (GO:0004731))
cnga4, cnga1a, cngb3.1, cnga1b, cngb1a, cnga3a, cnga2a, LOC103911065 (intracellular cGMP activated cation channel activity (GO:0005223))
gria4a, gria2b, gria3a, gria4b, gria3b, gria2a (AMPA glutamate receptor activity (GO:0004971))
akr1a1a, akr1a1b, akr1b1.1, zgc:110366, zgc:56622, si:dkey-180p18 (alditol:NADP+ 1-oxidoreductase activity (GO:0004032))
LOC100535468, taf1, dr1, drap1, taf2 (RNA polymerase II transcription factor activity, TBP-class protein binding, involved in preinitiation complex assembly (GO:0001129))
rfc5, rfc4, rfc3, rfc2, dscc1, rad17 (DNA clamp loader activity (GO:0003689))
ttyh3b, ttyh3a, ttyh2l, clca5, ttyh1, ttyh2, clca1 (intracellular calcium activated chloride channel activity (GO:0005229))
dpp3, ace, prcp, dpp7, prss16 (dipeptidyl-peptidase activity (GO:0008239))
hip1, hip1rb, caly, cltcl1, cltcb, nsg2, cltca (clathrin light chain binding (GO:0032051))
slc13a5b, slc13a5a, slc13a1, slc13a4, slc13a3 (sodium:dicarboxylate symporter activity (GO:0017153))
gls2a, glsa, glsb, nadsyn1, si:dkey-102c8, glsl (glutaminase activity (GO:0004359))
ankrd1a, ankrd2, si:ch211-203b8, ankrd1b, ankrd52b, tnni3k (RNA polymerase II sequence-specific DNA binding transcription factor binding (GO:0061629))
ranbp1, ranbp3a, ranbp3b, xpot, nup50, si:ch1073-55a19 (Ran GTPase binding (GO:0008536))
pfklb, pfkma, pfkmb, pfkla, pfkpb, pfkpa (6-phosphofructokinase activity (GO:0003872))
mylk5, mylk4b, mylk4a, mylk2, mylk3 (myosin light chain kinase activity (GO:0004687))
ncor1, ncoa1, ncor2, ncoa2, ncoa3 (ligand-dependent nuclear receptor binding (GO:0016922))
utp23, mrps6, cirbpa, cirbpb, rps14, mrps11, rps13 (small ribosomal subunit rRNA binding (GO:0070181))
si:ch211-270n8, stab1, scarf1, stab2, colec12 (low-density lipoprotein particle binding (GO:0030169))
LOC100536777, pcmtd2a, pcmtd1, pcmtl, pcmt1 (protein-L-isoaspartate (D-aspartate) O-methyltransferase activity (GO:0004719))
samsn1a, samsn1b, shda, shdb, zgc:158464, she (phosphotyrosine residue binding (GO:0001784))
ppp1r8b, ppp1r8a, ppp1r11, ppp1r14aa, ppp1r14bb, ppp1r14ba, ppp1r14c, ppp1r14ab (protein serine/threonine phosphatase inhibitor activity (GO:0004865))
cpt1b, cpt2, cpt1ab, cpt1aa, cpt1a2b (carnitine O-palmitoyltransferase activity (GO:0004095))
cnga4, cnga1a, cngb3.1, cnga1b, cngb1a, cnga3a, cnga2a, LOC103911065 (cGMP binding (GO:0030553))
bco2l, rpe65b, rpe65a, bco1l, bco1, rpe65c, bco2b, bco2a (retinal isomerase activity (GO:0004744))
grin2cb, grin2aa, grin1a, grin2bb, grin2ab, grin2da, grin1b (NMDA glutamate receptor activity (GO:0004972))
nudt3b, nudt3a, nudt4b, nudt4a, dcp2, dcps (m7G(5')pppN diphosphatase activity (GO:0050072))
tbp, wbp2nl, tbpl1, tbpl2, wbp2 (RNA polymerase II core promoter sequence-specific DNA binding (GO:0000979))
slc7a2, slc7a1a, slc7a3a, slc25a15b, slc7a3b, slc7a1b, slc25a15a, zgc:175280 (L-ornithine transmembrane transporter activity (GO:0000064))
taar19t, adrb1, adrb3a, adrb2a, adrb3b, adrb2b (epinephrine binding (GO:0051379))
clcn5b, clcn6, clcn7, clcn4, clcn3, clcn5a (voltage-gated chloride channel activity (GO:0005247))
slc25a22b, slc25a55b, slc25a55a, slc25a22a, slc25a12, slc38a7, slc25a13, slc25a18 (L-aspartate transmembrane transporter activity (GO:0015183))
